zymogen granule membrane
Danio rerio, Gene Ontology annotations

The lipid bilayer surrounding a zymogen granule.

Identifier: GO:0042589
Parent terms: is a secretory granule membrane; part of zymogen granule
Aspect: cellular component
Evidence codes: IEA electronic annotation

Genes annotated directly (3):
- sycn.1 (syncollin, tandem duplicate 1): located in, IEA
- slc30a2 (solute carrier family 30 member 2): located in, IEA
- anxa4 (annexin A4): located in, IEA
